Organism: Mus musculus
Source: Enrichr library ESCAPE
Set type: gene sets from embryonic stem cell studies: binding targets, perturbation responses, interactions and screen hits
Resource: http://www.maayanlab.net/ESCAPE/

Genes (863):
H3c2, Egr1, Onecut1, Asf1b, Smarcal1, Snx18, Gnaq, Rilp, Phc1, Spry2, Fam184b, Nagpa, Dock7, Olfm3, Cse1l, Dph7, Pcdhb1, Zfp64, Ifitm1, Fgd1, Pcm1, Ccdc158, Vapa, Ogt, Cdca5,
Mnmip1, Dnaja2, Man1c1, Zbtb37, Serbp1, Tbx20, H3c11, Dipk1c, ENSMUST00000059200.4, Acp6, Alg13, C1qtnf3, Sqle, Glg1, Chek1, Alg2, Afap1, Hs6st2, Mob1a, Gpat4, Rnf125, Sec61a1, Nkx6-2, AW551984, Herpud1,
Arl5a, Szrd1, ENSMUST00000082854.1, Nrbp1, Fbxl19, Mllt6, Pde4a, Lrrc49, Rida, Cfap418, Rif1, Or4k5, Mcm7, Cdk5r2, Spdye4b, Rras, Ankrd10, Armc9, Six5, Etfrf1, Fdft1, Pgcka1, Ccdc83, Hspa5, G2e3,
40422, Gja1, Rfk, Phospho2, Pcdhb5, Mbnl3, Pink1, Mecp2, AB041550, Azin2, Agap3, G3bp1, Tmem70, Nus1, Ahsa2, Ap1s2, Arhgdia, Irx1, Ext1, Fam181b, Coxfa4, Cdk9, Dgkq, Pkd1l3, Zfp91,
Ube2g2, Pcdhga12, Timcc, Ccdc92, Itga1, Ap4m1, Gdf6, Abhd13, Rbbp7, Dppa5a, Kcnj16, Ppa2, Cox7c, Ptpro, Pik3ca, Cacng3, Rpl7a, Or8g32, Cbx7, EPB4, Ddx6, Ivns1abp, Atox1, Hltf, Mgrn1,
Map6, Pikfyve, Wwc1, BC046779, ENSMUST00000052354.3, Prim2, Tceal5, Klhl24, Ptma, Glis2, Srp9, Gpm6a, Rnaseh1, Nr0b1, Cnot10, Mat2b, Skap2, Armcx1, Cyb5r1, BC125456, Xpa, Map7d1, Ccbe1, Cxxc4, Mbtd1,
Cpped1, Tceal9, Mob4, A730055C05RIK, Hnrnpa1, Bmp4, Gnpda2, Tnrc6b, Rpp38, Mnat1, Uros, Tas2r109, Aktip, Zhx2, Picalm, Golga7, Dcaf10, Pon3, Or7d10, Abhd11, Gata6, Foxd2, Colgalt2, Apex2, Hey1,
Nr0b2, Or10ag58, Hnrnpa2b1, Zfp788, Glb1, Nkain3, ENSMUST00000095651.1, Fbxo5, Aplf, Trmo, Kcna6, Sfpq, Ubr2, Polg2, Htt, Hand2, Cebpg, Maf, Zfp532, Cenpu, Or6c2b, Nbr1, Rtp4, Idh2, Extl2,
Lef1, Atp5mf, Ndufv2, BC031781, Atf4, Rpl37, Wnk1, Rsbn1, Csrnp3, Zbtb33, Actrt3, C1d, Il6st, Tmem60, Pdha1, Lsm2, Rcbtb2, Mab21l2, Slc7a3, D630039A03Rik, Rnf6, Raver2, Zfp37, BC068110, Tmem164,
Tbx22, Adcy7, Idua, Rps9, Tyw2, Itgav, Ino80, Vwa5a, Trim28, Zfhx3, Gpsm2, Serpinb11, Hnrnpl, Nid2, 4930453N24Rik, Nfatc4, Huwe1, Dennd2d, Trpc4ap, Or6c69c, Ankrd28, Or5p51, Srsf2, Scgb3a1, Rps23,
Med16, Tas2r113, Klhl22, Cask, Syngr1, Slx4ip, Pbx3, Tec, Or5b99, Gpr61, Bag6, Nrp, Ppp1r35, Per2, Stip1, Ppp1r15b, Ttc14, Pip4p2, Tbc1d5, Bcar1, Sult1e1, Zfp710, Nudcd2, Gapdh, Tcl1,
Mynn, Txnl1, Neurl1a, Agfg2, Ece2, 9430015G10Rik, Hs3st1, Napb, Vps37b, Epha3, Gria3, AI480556, Jtb, Dusp18, Sin3b, Vcp, Homer2, Terf1, H2ac11, Mthfd2, Klf6, Ikzf2, Ctif, Slc39a14, Cstf3,
Fam168a, Efnb2, Or9k2, Tgfbr3, ENSMUST00000066875.5, Gabra5, Nfe2l3, Kctd12, Or10n1, Cd37, Kat7, Ube2w, Ubp1, H2bc9, Nfkbia, Nap1l4, Elovl6, Pgls, Elf4, Opn3, Or8g28, Dync1i2, H2ac12, Hormad1, Igsf11,
Nek2, Scml2, Trib1, Rims2, Kcna3, Trappc3, Srsf9, HS2STSEP115, Ankfy1, Pou3f2, Stard7, Tcf3, Nfib, Mob3c, Abca15, Srpra, Usf1, H3c7, Tmem170, Alg9, Gpr180, Rcc2, Pabpc5, Tlnrd1, Zfp61,
Basp1, Tmub1, Btk, Kcnv1, Tmem229a, Adgra2, DBC1, H6pd, Atp6v1b1, H2bc8, Lin7a, Klf15, Vps45, Chfr, Slx1b, Tceal1, Baz2b, Mtmr4, Gjd2, Zfp27, Nipsnap2, Rpl5, Rfc5, H3c3, Sugct,
Clec16a, Or7h8, Or2m13, Bcl7c, Nfrkb, Nodal, Arid1a, Or5o1, Ece1, AI450540, Kcnc1, Brca1, Trim69, Cdk8, Pls3, Rps19, Eif2ak3, Zbtb45, Kansl3, Rpl3, Kctd18, Or8b41, Fgfr2, Rtl4, Zcrb1,
Lpar6, Dclre1b, Gsx1, Tpd52l2, Tpcn1, Klhl2, Rhof, Fscn1, Eloc, Commd4, Ccnt2, Stk4, BC043301, Rab31, Ist1, Leng8, Ldaf1, Tubgcp2, Id3, Znrf2, Nacc1, Asns, Lrit1, Sh2d4b, Slc25a25,
Ripor1, Shld2, Xpo7, Pmm1, Mybl1, Prrg2, Prkci, Cops2, Pan3, 1700030J22Rik, Hnrnpdl, Or6c65, Serpinh1, BC024479, Oxnad1, Dclk3, Trp53bp1, Celsr2, Klhl1, ADSS, Atrnl1, Mgat2, Ttc23, H1f2, Adgrl3,
Cul1, Nme1, Cyp2j13, Rcn1, Mrpl42, Hebp1, Snrnp25, Gart, Ap3d1, Taf13, Srsf1, Dppa3, Snx3, BC050092, Sox2, Blcap, Itga9, Cacybp, Crls1, Aspscr1, ENSMUST00000102018.1, Dnajb6, Tfap2a, Peg10, Actr2,
Ago3, Slc38a2, Or6b9, Mnt, Tnfsf13b, Cxcl12, Myo5c, Cenph, H4c3, Ddx25, Lysmd3, Stk35, Prox1, Map4k4, Zbtb5, Tor1aip2, Zfp687, Mesd, Itgb1, Cltc, Trh, Edem1, Tmem100, Ahctf1, Plce1,
Dcaf12l2, Tomm34, Lsr, Rtn4, Ccdc125, Klhl25, Mycn, Calb2, H4c12, Cct6a, Ercc5, Tcea1, Hpx, Reln, Ofd1, Gdf3, Sh2d3c, Ssb, Plxna3, BC031853, Atoh8, Ptp4a1, Gpx1, Zbtb8os, Eif4ebp1,
Ubb, Rest, Larp7, Dr1, Ephx2, Fzd1, Slc12a9, Ptgr1, Chordc1, Peg12, Prr5l, Cass4, Snapc5, Adamtsl4, Or51v14, Pus3, Sntg2, Usp2, Ipo9, Mylpf, Asb8, Copg2, Fancd2, Rabl6, Flrt3,
Ttc12, H1f3, Tmem74, Lsm8, Senp6, H4c11, Nap1l2, Wdr45, Polr3e, Hsd17b11, Tob2, Ntng1, Or5w20, Cdh12, Clca4a, Or5a3, Dusp6, Ssr2, Casq2, Nefl, Ttc34, Ahr, Scd2, Dgkk, Or4n5,
Atp5if1, Fbxw2, Mobp, Man1a2, BC060719, Slc6a2, Rnf113a2, Etv6, Slc25a15, Prmt5, Hey2, Ccn2, Vdac1, Sestd1, Msh6, Ctdsp1, Spty2d1, Fnbp4, Gtf2a1, Cmpk1, Dab1, Gpc6, Mphosph9, Slco5a1, Ing1,
Slc30a9, Cstf2, Rax, Dmc1, Ppwd1, Zbtb40, Rcbtb1, Drc8, Rcl1, Klf3, Rlim, Reep3, Jarid2, Rundc3b, Stard3nl, Lmbrd2, Zfyve16, ENSMUST00000102286.1, Asrgl1, Ola1, Arhgef39, Erp27, Ankrd6, Arrdc2, Ralgps2,
Pcdha12, Nexn, Depdc7, Kcna5, Elk1, Rims1, Parp12, Ifitm2, Slc36a4, Tdrd3, Txlng, Plxnb1, Luc7l2, Rai2, ENSMUST00000063034.2, Rigi, Pkia, Crkl, Chchd7, Rap2c, Sypl2, BC029761, Lrrtm1, Psmg2, Zfp143,
Pgap6, Pten, BC099672, Pex5, Tapt1, Trim27, Dido1, Rnf38, BC019943, Rhob, Lfng, Nlk, Fbxo42, Bbof1, Pou5f1, Crmp1, Acad11, Yars2, Duoxa1, Vim, Nme8, Dis3l2, Fut9, Lpar4, Smarcd1,
Uhrf2, Tfcp2l1, Rabif, Otud6b, Rbm7, Mavs, Sox17, Bahd1, Luzp2, Prr15l, 4921524J17Rik, Jam2, Tbx3, E130308A19Rik, Eogt, Plekhg3, Mxd1, Ski, Nat10, Cdc25b, Zfp36l1, Dexi, Or6c214, Slc30a7, Trp53,
Tmem129, Tacc3, Mrps33, Slc32a1, Pja1, Wdr1, Ywhag, Tbx5, ENSMUST00000066215.5, LENG4, Srsf6, Dok2, Mlec, Kdm5b, Cachd1, Ssbp3, Mtnr1a, Ccna2, Lin28a, Yap1, Gm5444, Rfwd3, Hs6st1, Kras, Arx,
Rsf1, Setd6, Mrpl50, Sorbs3, Smpd2, Ndufb4, Klf2, Kdm6b, Mcf2, Aqp5, Lmln, Nmb, Trib2, Adipor2, Psma1, Glyctk, Phgdh, Taf12, Il9r, Btf3l4, BC030351, Zfp709, Wee1, Gc, Zfat,
Polr1e, Lpxn, Dnaaf9, Lrpap1, Fah, Rnf185, Tesk2, Nip7, Gemin6, Pcmtd1, Klhl28, Serinc3, Robo2, Cirsr, Ripk3, Trappc4, Malt1, Fzd5, Twsg1, Rerg, Sall4, 9630041N07RIK, ENSMUST00000093598.1, Fbxw9, Or4k6,
Cdk16, Prl8a9, Kank4, Ebp, Ctf1, Ftl1, Drp2, Atp2a2, Dnaaf3, Zmynd19, Snupn, Alg3, Cenpb, Setd5, Klf13, Gtpbp3, Rgs12, Slc35b3, Map3k9, Pfkfb1, Ccn1, Inka1, Rraga, Irx3, Stag1,
Ldhal6b, Accs, Grsf1, Slc9a2, Mplkip, Sp3, Nfatc3, Dck, Fzd10, Eya1, Ltbp1, H3c6, Mtmr2, Ets1, Tfap2b, Grk6, Or8b3, Sesn3, Fem1b, Mmab, H2bc11, Emc2, Itpkb, Cog7, Hes3,
Cyb561a3, Ndufc1, Smad2, Pipox, Tspan13, Rap2b, Dcaf4, Mospd2, Ica1, Hibadh, Il13ra2, Cxcr2, Lrrc47, Rpl12, Sulf2, Kpna2, Ccdc106, Tmem14a, Rsrp1, Ubxn4, Dnajc2, Ddx11, Ovol2, Nosip, Spred1,
Sesn2, Gna12, Fbxw10, H2ac4, Ppp1r2, Slc12a6, Rpe, Prag1, Fbxo15, Or1ak2, Irx6, BC020002, Shroom3

Set: CHiP SOX2-19030024
Study: PMID:19030024
